Gene list: prep
Species: Homo sapiens
Database: Harmonizome dataset GeneRIF Biological Term Annotations
Description: prolyl endopeptidase. The protein encoded by this gene is a cytosolic prolyl endopeptidase that cleaves peptide bonds on the C-terminal side of prolyl residues within peptides that are up to approximately 30 amino acids long. Prolyl endopeptidases have been reported to be involved in the maturation and degradation of peptide hormones and neuropeptides. [provided by RefSeq, Jul 2008] (NCBI Entrez Gene Database, 5550)
Set type: biological term
Association: gene-biological term associations from literature-supported statements describing functions of genes
Measurement: association by literature curation

Genes (4):
- MEIS1 (Meis homeobox 1)
- PITRM1 (pitrilysin metallopeptidase 1)
- A2M (alpha-2-macroglobulin)
- PREP (prolyl endopeptidase)
